Organism: Homo sapiens
Source: CellMarker 2.0
Tissue: Undefined
Condition: Lung Adenocarcinoma

Marker genes (1):
- E-cadherin: experiment (PMID 24615099, 24722356)

Cell type: Epithelial cell, Undefined, Lung Adenocarcinoma
Cell Ontology: CL:0000066
Papers: Effect of CDH1 gene methylation on transforming growth factor (TGF-beta)-induced epithelial-mesenchymal transition in alveolar epithelial cell line A549. Genetics and molecular research : GMR 2014 (PMID 24615099) | 37-kDa laminin receptor precursor promotes lung adenocarcinoma cell invasion and metastasis by epithelial-to-mesenchymal transition. Cancer gene therapy 2014 (PMID 24722356)
